Organism: Schizosaccharomyces pombe
Source: PomBase single-locus phenotype annotations

Genes whose perturbation gives this phenotype (1):
- shk2 (PAK-like kinase Shk2): shk2delta (deletion, microscopy) PMID:30089908

Phenotype: abolished protein localization to mating partner nucleus in zygote
A cellular process phenotype observed during mating in which the localization of a protein produced by one cell to the nucleus of its mating partner (i.e. of the opposite mating type) does not occur. Such protein localization normally occurs after cell fusion but prior to karyogamy.
Identifier: FYPO:0006685
Synonyms: abolished protein localisation to conjugation partner nucleus in zygote; abolished protein localisation to mating partner nucleus in zygote; abolished protein localization to nucleus of opposite mating type cell; abolished protein localization to partner nucleus during mating; protein localization to mating partner nucleus abolished in zygote
Parent terms: is a abolished protein localization to nucleus
